GO term: IRES-mediated translation initiation factor activity
Species: Homo sapiens
Database: Gene Ontology annotations
Description: A translation initiation factor activity that enables interaction with internal ribosome entry sites (IRESs) located within mRNA, promoting ribosome recruitment and assembly at internal initiation sites and translation initiation independent of the 5' cap structure.
Identifier: GO:0160297
Parent terms: is a translation initiation factor activity
Aspect: molecular function
Evidence codes: IDA direct assay

Genes annotated directly (1):
- EIF2S1 (eukaryotic translation initiation factor 2 subunit alpha): enables, IDA (part of translational initiation) PMID:16289705
